ETHAMBUTOL HYDROCHLORIDE
Homo sapiens, DGIdb

Targets (4):
- CYP2B6 (cytochrome P450 family 2 subfamily B member 6): PharmGKB
- NR1I2 (nuclear receptor subfamily 1 group I member 2): PharmGKB
- SLCO1B1 (solute carrier organic anion transporter family member 1B1): PharmGKB
- TNF (tumor necrosis factor): PharmGKB
